Organism: Homo sapiens
Source: singleCellBase
Tissue: NA

Markers, PMID 31348891 (42):
- ARX (aristaless related homeobox)
- C6orf141 (chromosome 6 open reading frame 141)
- CAC1A
- CADPS (calcium dependent secretion activator)
- CES1 (carboxylesterase 1)
- CHGA (chromogranin A)
- CHGB (chromogranin B)
- CPE (carboxypeptidase E)
- CRYBA2 (crystallin beta A2)
- CXXC4 (CXXC finger protein 4)
- CYP2W1 (cytochrome P450 family 2 subfamily W member 1)
- DJC12
- ETV1 (ETS variant transcription factor 1)
- FEV (FEV transcription factor, ETS family member)
- GCG (glucagon)
- GNG4 (G protein subunit gamma 4)
- HOXB8 (homeobox B8)
- INSL5 (insulin like 5)
- ISL1 (ISL LIM homeobox 1)
- KIF12 (kinesin family member 12)
- MLXIPL (MLX interacting protein like)
- MS4A8 (membrane spanning 4-domains A8)
- NEUROD1 (neuronal differentiation 1)
- NKX2-2 (NK2 homeobox 2)
- NPW (neuropeptide W)
- PCSK1N (proprotein convertase subtilisin/kexin type 1 inhibitor)
- PELI3 (pellino E3 ubiquitin protein ligase family member 3)
- PYY (peptide YY)
- RAB26 (RAB26, member RAS oncogene family)
- RAB3B (RAB3B, member RAS oncogene family)
- RAMP1 (receptor activity modifying protein 1)
- RP11-17M24.1
- RP11-279F6.1
- RTN1 (reticulon 1)
- SCG5 (secretogranin V)
- SCGN (secretagogin, EF-hand calcium binding protein)
- SCT (secretin)
- SLC29A4 (solute carrier family 29 member 4)
- TPH1 (tryptophan hydroxylase 1)
- TRMT9B (tRNA methyltransferase 9B (putative))
- TTR (transthyretin)
- VWA5B2 (von Willebrand factor A domain containing 5B2)

Cell type: Enteroendocrine cells, NA
Papers: Intra-and Inter-cellular Rewiring of Human Colon during Uicerative Colitis
